negative regulation of retrograde trans-synaptic signaling by neuropeptide
Homo sapiens, Gene Ontology annotations

Any process that stops, prevents or reduces the frequency, rate or extent of retrograde trans-synaptic signaling by neuropeptide.

Identifier: GO:1905433
Synonyms: down regulation of retrograde trans-synaptic signaling by neuropeptide; down-regulation of retrograde trans-synaptic signaling by neuropeptide; downregulation of retrograde trans-synaptic signaling by neuropeptide
Parent terms: is a negative regulation of cell communication; is a negative regulation of signaling; is a regulation of retrograde trans-synaptic signaling by neuropeptide
Regulates: negatively regulates retrograde trans-synaptic signaling by neuropeptide
Aspect: biological process
Evidence codes: IEA electronic annotation

Genes annotated directly (1):
- SYT4 (synaptotagmin 4): involved in, IEA
